DBX2 (developing brain homeobox 2)
Homo sapiens, ChEA3 tissue library, breast

Content: genes co-expressed with the factor in samples of this tissue

Co-expressed genes (300):
FGF16, RHOXF1, CTD-2026G22.1, CES1P1, TNNT3, SLN, TRDN, MYL2, FABP4, CLCN1, DCLRE1CP1, AC002985.3, SEL1L2, MYF6, DHRS7C, ART5, RP5-874C20.8, MMP27, ANGPTL8, TRIM63, AMPD1, CIMAP2, CATSPER3, MYOT, HPGDS,
SBK3, COX7A1, TOMM20L, CHURC1-FNTB, RARRES2, SNCG, CTD-2528L19.4, HFM1, FHL1, EGFL6, PPP1R14A, TNNI1, FAH, AL365273.1, SNCB, MAP7D1, PFN4, TNNI2, CDO1, SMTNL1, PMF1-BGLAP, RP11-578F21.6, FBXL5, ASPH, MYH1,
AC002310.11, SHBG, AQP7P2, DHDDS, LGALS12, LARP4P, CES1, EBF3, ARPC4-TTLL3, CCDC178, RP11-548K23.11, ACTN2, NRAP, ZNF833P, C1orf54, CUTC, INMT-MINDY4, DRC1, ENO3, ETFDH, AC008074.1, FAM149A, UCP1, AC010547.9, ANGPTL5,
MYOZ1, ZKSCAN8P1, RP11-108O10.8, AIFM2, MTIF3, CTF1, MTCO2P24, GPX4, KRTAP23-1, PLIN1, THPO, RP4-657M3.2, RP11-5P18.11, OR1M4P, SPMIP6, OBP2A, RP11-332G1.1, FRMD1, IGLCOR22-2, AP000457.2, WFIKKN2, RP5-1119A7.11, RP11-326L9.2, ZIM2, RP11-793H13.10,
MARK2P14, CHRDL1, H2ACP1, IGHVII-31-1, FCN2, RP5-1121H13.1, ITGB7, RP11-359P18.8, AC006499.3, ZFYVE9P2, GS1-388B5.5, CSTP1, IGLV3-30, AP000350.7, RP11-23J9.7, WI2-2334D6.1, AC092568.1, DNAJC19P2, OR2W5, PRLHR, RP11-85L21.5, ABT1P1, SPATA3, TBC1D3P6, RP11-340I6.4,
RP11-64C12.9, PIK3R5, TNNT1, RP11-453D16.1, POU5F1P2, DUX4L12, TRMT112P7, IPPKP1, GEMIN2P1, SRIP1, RFKP1, EEF1DP8, RP11-31H15.2, CD5L, AHCYP4, OR9G9, OR7G1, ASCL5, RP11-357G3.1, SLC47A1P1, OR6C3, SNX18P27, VGLL2, COX11P1, RP11-368M16.5,
RP11-260A9.1, FMO8P, RP5-1025A1.2, IGHVII-30-1, OR1L8, CTD-2509G16.1, RBBP4P5, OR13C6P, RP11-34H11.3, RP11-314A15.2, CCKAR, RP1-137F1.3, RTL4, NUP210P2, OR10G3, CRIPTOP7, KIF25, CEACAMP3, ZDHHC19, CDK2AP2P2, RPS12P27, RP11-468E2.6, EEF1GP7, UBA52P5, NPFF,
RP11-218C23.1, HAND1, AZIN2, RP11-59K5.1, AURKC, RP11-261B23.1, SPHKAP, PAWRP1, H2AZP1, LRRC14, MTND1P26, CHCHD2P8, TMEM247, RP11-294C11.5, THAP7, MAF, RP11-438F14.10, SAXO4, SAPCD2P2, TNP1, UBQLN4P1, NIPA2P5, GS1-388B5.4, SALL4P5, OR2G2,
TRBVB, RPS2P28, OR5M12P, Z84721.4, NSMCE1, HCRTR1, RP5-879K22.1, PDX1, RP11-123G9.1, REG3A, TREHP1, RASL10A, GJD3, RP11-286N22.8, RP11-73M18.11, AC005014.5, MYH2, RP11-467D10.2, TMEM219, RP11-876N24.1, MDH1B, SLC22A2, GGN, MYH7, OR2W4P,
OR2S1P, SPMIP10, SPATA31D2P, OR2G6, RP11-812E19.5, MTCO1P51, RSPO3, ASB14, BUB1B-PAK6, NSMCE4A, PCDHA2, KLHL18, MUL1, SPAG7, RP11-379K17.2, PPP1R36, RP1-31B8.1, NIPSNAP3B, CAPNS1P1, VDAC2P3, ETFB, RP11-677O4.4, HTR6, GUCY2F, SFTPD,
MTND4P1, RP11-385N17.3, IFNWP2, RP11-74M13.6, TTC29, RPL7P43, AGAP10P, RP11-536C10.12, KCNIP3, FCN3, ENTR1P2, ANKRD54P1, CH17-248H7.3, MYBBP1A, CCL3P1, RP11-670N15.2, RP11-958J22.2, KLK1, DUX4, CCR9, ANHX, DES, DNAAF19, CROCCP1, MAST4,
SCMH1, ATP6V1G1P3, FAM13C, IRAG1, ZNF559-ZNF177, SLC17A7, OR8J3, AC104389.32, RHBDL3, ING4, DAZAP2P1, CDRT15P1, GLULP6, LHCGR, RP11-467H10.1, IGLV3-32, STX1B, ITLN2, HIRAP1, TUBA3GP, CHRNA6, FAM90A20, CIDEA, SLC35G4, PEX16
